Organism: Homo sapiens
Source: KEA3, Cheng.PPI library
Content: binding partners compiled by Cheng and colleagues

Interacting proteins (18):
FASLG, SERPINB2, PAM, NDEL1, PHYH, ENO3, COIL, SUMO2, GFI1B, DTNBP1, EPHB2, CACNA1A, DISC1, CDC5L, SUMO3, ATXN7, LNX1, RAC1

Kinase: KALRN (kalirin RhoGEF kinase)
